# PC(22:4(7Z,10Z,13Z,16Z)/22:5(7Z,10Z,13Z,16Z,19Z))

Organism: Homo sapiens
Source: Harmonizome dataset HMDB Metabolites of Enzymes
Set type: metabolite
Association: protein-metabolite associations by manual literature curation
Measurement: association by literature curation

Genes (77):
- ABCB4 (ATP binding cassette subfamily B member 4)
- APOA5 (apolipoprotein A5)
- ARFGAP1 (ARF GTPase activating protein 1)
- ATP10A (ATPase phospholipid transporting 10A (putative))
- ATP10B (ATPase phospholipid transporting 10B (putative))
- ATP10D (ATPase phospholipid transporting 10D (putative))
- ATP11A (ATPase phospholipid transporting 11A)
- ATP11B (ATPase phospholipid transporting 11B (putative))
- ATP11C (ATPase phospholipid transporting 11C (ATP11C blood group))
- ATP8A1 (ATPase phospholipid transporting 8A1)
- ATP8A2 (ATPase phospholipid transporting 8A2)
- ATP8B1 (ATPase phospholipid transporting 8B1)
- ATP8B2 (ATPase phospholipid transporting 8B2)
- ATP8B3 (ATPase phospholipid transporting 8B3)
- ATP8B4 (ATPase phospholipid transporting 8B4 (putative))
- ATP9A (ATPase phospholipid transporting 9A)
- BDH1 (3-hydroxybutyrate dehydrogenase 1)
- CEPT1 (choline/ethanolamine phosphotransferase 1)
- CHKA (choline kinase alpha)
- CHPT1 (choline phosphotransferase 1)
- CLC (Charcot-Leyden crystal galectin)
- LCAT (lecithin-cholesterol acyltransferase)
- LPCAT1 (lysophosphatidylcholine acyltransferase 1)
- LPCAT2 (lysophosphatidylcholine acyltransferase 2)
- LPCAT3 (lysophosphatidylcholine acyltransferase 3)
- LRAT (lecithin retinol acyltransferase)
- LYPLA1 (lysophospholipase 1)
- LYPLA2 (lysophospholipase 2)
- MOGAT2 (monoacylglycerol O-acyltransferase 2)
- PCTP (phosphatidylcholine transfer protein)
- PCYT1A (phosphate cytidylyltransferase 1A, choline)
- PCYT1B (phosphate cytidylyltransferase 1B, choline)
- PEBP1 (phosphatidylethanolamine binding protein 1)
- PEBP4 (phosphatidylethanolamine binding protein 4)
- PEMT (phosphatidylethanolamine N-methyltransferase)
- PITPNA (phosphatidylinositol transfer protein alpha)
- PITPNB (phosphatidylinositol transfer protein beta)
- PITPNM1 (phosphatidylinositol transfer protein membrane associated 1)
- PITPNM2 (phosphatidylinositol transfer protein membrane associated 2)
- PITPNM3 (PITPNM family member 3)
- PLA2G10 (phospholipase A2 group X)
- PLA2G12A (phospholipase A2 group XIIA)
- PLA2G12B (phospholipase A2 group XIIB)
- PLA2G15 (phospholipase A2 group XV)
- PLA2G1B (phospholipase A2 group IB)
- PLA2G2A (phospholipase A2 group IIA)
- PLA2G2C (phospholipase A2 group IIC)
- PLA2G2D (phospholipase A2 group IID)
- PLA2G2E (phospholipase A2 group IIE)
- PLA2G2F (phospholipase A2 group IIF)
- PLA2G3 (phospholipase A2 group III)
- PLA2G4A (phospholipase A2 group IVA)
- PLA2G4B (phospholipase A2 group IVB)
- PLA2G4C (phospholipase A2 group IVC)
- PLA2G4D (phospholipase A2 group IVD)
- PLA2G4E (phospholipase A2 group IVE)
- PLA2G4F (phospholipase A2 group IVF)
- PLA2G5 (phospholipase A2 group V)
- PLA2G6 (phospholipase A2 group VI)
- PLB1 (phospholipase B1)
- PLCD3 (phospholipase C delta 3)
- PLD1 (phospholipase D1)
- PLD2 (phospholipase D2)
- PLD3 (phospholipase D family member 3)
- PLD4 (phospholipase D family member 4)
- PLD6 (phospholipase D family member 6)
- PLSCR1 (phospholipid scramblase 1)
- PLSCR2 (phospholipid scramblase 2)
- PLSCR3 (phospholipid scramblase 3)
- PLSCR4 (phospholipid scramblase 4)
- PLSCR5 (phospholipid scramblase family member 5)
- PLTP (phospholipid transfer protein)
- PNPLA6 (patatin like domain 6, lysophospholipase)
- PTDSS1 (phosphatidylserine synthase 1)
- SCGB1A1 (secretoglobin family 1A member 1)
- SGMS1 (sphingomyelin synthase 1)
- SGMS2 (sphingomyelin synthase 2)

Link: http://www.hmdb.ca/metabolites/HMDB08648
